19347029-Table3
Homo sapiens, Harmonizome dataset GeneSigDB Published Gene Signatures

Study: PMID:19347029
Link: http://genesigdb.org/genesigdb/signaturedetail.jsp?signatureId=19347029-Table3
Set type: PubMedID
Association: gene-PubMedID associations by PubMedID of publication reporting gene signature
Measurement: association by data aggregation

Genes (21):
- ACKR3 (atypical chemokine receptor 3)
- BIRC3 (baculoviral IAP repeat containing 3)
- BTG1 (BTG anti-proliferation factor 1)
- CDH3 (cadherin 3)
- EGF (epidermal growth factor)
- EGLN3 (egl-9 family hypoxia inducible factor 3)
- GJB2 (gap junction protein beta 2)
- GSTA2 (glutathione S-transferase alpha 2)
- LITAF (lipopolysaccharide induced TNF factor)
- LMO4 (LIM domain only 4)
- MAGEA4 (MAGE family member A4)
- MATN2 (matrilin 2)
- MMP16 (matrix metallopeptidase 16)
- OPHN1 (oligophrenin 1)
- PLA2G2A (phospholipase A2 group IIA)
- PSMB8 (proteasome 20S subunit beta 8)
- PTPRR (protein tyrosine phosphatase receptor type R)
- RGS2 (regulator of G protein signaling 2)
- RND3 (Rho family GTPase 3)
- TNFSF15 (TNF superfamily member 15)
- TP53TG3 (TP53 target 3)
